Disease: large congenital melanocytic nevus
Species: Homo sapiens
Database: Alliance of Genome Resources disease annotations
Description: A skin disease characterized by the presence at birth of a pigmented skin lesion composed of melanocytes of more than 20 cm in projected adult diameter that has material basis in somatic mutation in the NRAS gene on chromosome 11p15.5.
Identifier: DOID:0111359
Synonyms: CMNS; congenital melanocytic nevus syndrome, somatic; congenital pigmented nevus; Giant congenital melanocytic nevus; GIANT CONGENITAL PIGMENTED NEVUS; giant pigmented hairy nevus
Parent terms: is a physical disorder; is a Skin Neoplasms; is a Pigmented Nevus
Evidence codes: IAGP association of genotype and phenotype

Associated genes (2):
- NRAS (NRAS proto-oncogene, GTPase): implicated, IAGP
- HRAS (HRas proto-oncogene, GTPase): implicated, IAGP
